Organism: Macaca mulatta
Source: Gene Ontology annotations
Aspect: molecular function
Evidence codes: IEA electronic annotation

Genes annotated directly: enables, IEA (13):
ACVR1 ACVR1B ACVR1C ACVR2A ACVR2B ACVRL1 AMHR2 BMPR1A BMPR1B BMPR2 LOC100427419 TGFBR1 TGFBR2

Further genes annotated to more specific terms (4):
HJV, SOSTDC1, TGFBR3, TGFBR3L

GO term: transmembrane receptor protein serine/threonine kinase activity
Combining with a signal and transmitting the signal from one side of the membrane to the other to initiate a change in cell activity by catalysis of the reaction: ATP protein serine = ADP + protein serine phosphate, and ATP + protein threonine = ADP + protein threonine phosphate.
Identifier: GO:0004675
Parent terms: is a protein serine/threonine kinase activity; is a transmembrane receptor protein kinase activity
Child terms with annotated genes: transforming growth factor beta receptor activity (10); activin receptor activity (9); BMP receptor activity (8)
